Organism: Homo sapiens
Source: miEAA, miRTarBase mature

microRNAs (8):
- hsa-miR-30a-5p
- hsa-miR-34a-5p
- hsa-miR-129-5p
- hsa-miR-576-5p
- hsa-miR-4263
- hsa-miR-3149
- hsa-miR-4799-5p
- hsa-miR-194-5p

microRNA set: HNF4G
